Organism: Danio rerio
Source: Alliance of Genome Resources disease annotations
Evidence codes: IEA electronic annotation

Associated genes (3):
- il1b (interleukin 1, beta): marker via orthology, IEA based on Il1b (Rno)
- havcr1 (hepatitis A virus cellular receptor 1): marker via orthology, IEA based on HAVCR1 (Hsa)
- agt (angiotensinogen): implicated via orthology, IEA based on AGT (Hsa)

Further genes annotated to more specific terms (3):
tbx18, bmp4, mmp9

Disease: hydronephrosis
An urinary system disease that is characterized by swelling of one or both kidneys due to incomplete voiding of urine.
Identifier: DOID:11111
Synonyms: hydronephroses
Parent terms: is a urinary tract obstruction; is a kidney disease
Child terms with annotated genes: congenital anomalies of the kidney and urinary tract 2 (3)
